Organism: Canis lupus familiaris
Source: Gene Ontology annotations
Aspect: cellular component
Evidence codes: IBA biological aspect of ancestor; IEA electronic annotation

Genes annotated directly (8):
- LAMTOR5 (late endosomal/lysosomal adaptor, MAPK and MTOR activator 5): part of, IEA; IBA
- LAMTOR4 (late endosomal/lysosomal adaptor, MAPK and MTOR activator 4): part of, IEA
- SLC38A9 (solute carrier family 38 member 9): colocalizes with, IEA
- LAMTOR3 (late endosomal/lysosomal adaptor, MAPK and MTOR activator 3): part of, IBA; IEA
- LAMTOR1 (late endosomal/lysosomal adaptor, MAPK and MTOR activator 1): part of, IEA
- LOC102156380: part of, IEA; IBA
- A0A8I3PBX9: part of, IEA; IBA
- A0A8I3RXC8: part of, IBA; IEA

GO term: Ragulator complex
A vacuolar membrane-anchored guanine nucleotide exchange factor (GEF) complex for the Rag GTPases (Gtr1-Gtr2 GTPase complex GO:1990131) in TORC1 signaling pathway. In human, Ragulator is comprised of the membrane anchor subunit LAMTOR1 (Meh1p in S. cerevisiae, Lam1 in S. pombe), a GEF subunit LAMTOR2 ( Slm4 in S. cerevisiae , Lam2 in S. pombe ) , LAMTOR3 (no S. cerevisiae ortholog identified, Lam3 in S. pombe) , LAMTOR4 (no S. cerevisiae ortholog identified, Lam4 in S. pombe), and LAMTOR5 (no S. cerevisiae or S. pombe ortholog identified).
Identifier: GO:0071986
Synonyms: MAPKSP1/ROBLD3/C11orf59 complex; Rag GEF
Parent terms: is a guanyl-nucleotide exchange factor complex; is a membrane protein complex; part of vacuolar membrane
